Ganglioside GT1b (d18:0/18:1(11Z))
Homo sapiens, Harmonizome dataset HMDB Metabolites of Enzymes

Link: http://www.hmdb.ca/metabolites/HMDB11966
Set type: metabolite
Association: protein-metabolite associations by manual literature curation
Measurement: association by literature curation

Genes (39):
PIGG, GLTPD2, PIGO, CD1B, GPAA1, PIGA, PLEKHA8, PIGM, PIGF, PIGV, PIGB, PIGK, PIGU, NPC2, PIGP, PIGY, LBP, CD1E, CPTP, PIGH, PIGZ, CD1D, B3GNT5, PIGN, PIGW,
PIGC, GM2A, PIGS, PIGT, CD1A, GBA2, B3GALT5, PLEKHA8P1, PIGQ, GLTP, PIGX, GBGT1, PIGL, CD1C
